GO term: positive regulation of protein-containing complex assembly
Species: Escherichia coli K-12
Database: Gene Ontology annotations
Description: Any process that activates or increases the frequency, rate or extent of protein complex assembly.
Identifier: GO:0031334
Synonyms: up regulation of protein complex assembly; up-regulation of protein complex assembly; upregulation of protein complex assembly
Parent terms: is a regulation of protein-containing complex assembly; is a positive regulation of cellular component biogenesis; is a positive regulation of cellular component organization
Regulates: positively regulates protein-containing complex assembly
Aspect: biological process
Evidence codes: EXP inferred from experiment

Genes annotated directly (1):
- nanR (DNA-binding transcriptional dual regulator NanR): involved in, EXP PMID:33790291
